Organism: Schizosaccharomyces pombe
Source: Gene Ontology annotations
Aspect: molecular function
Evidence codes: EXP inferred from experiment; IEA electronic annotation

Genes annotated directly (1):
- glo1 (glyoxalase I glo1): enables, EXP PMID:11859360; EXP PMID:15042280; IEA

GO term: lactoylglutathione lyase activity
Catalysis of the reaction: (R)-S-lactoylglutathione = glutathione + methylglyoxal.
Identifier: GO:0004462
Parent terms: is a carbon-sulfur lyase activity
